Organism: Homo sapiens
Source: Harmonizome dataset GO Biological Process Annotations 2025
Set type: biological process
Association: gene-biological process associations from curated gene annotations
Measurement: association by literature curation

Genes (19):
DCTPP1, ENPP1, ENPP3, ENTPD1, ENTPD2, ENTPD3, ENTPD8, FITM2, ITPA, MLYCD, NUDT15, NUDT19, NUDT7, NUDT8, SMPDL3A, SOAT1, SUCLA2, SUCLG1, SUCLG2

Set: nucleoside phosphate catabolic process
The chemical reactions and pathways resulting in the breakdown of a nucleoside phosphate. (Gene Ontology, GO_1901292)
Link: http://amigo.geneontology.org/amigo/term/GO:1901292
